Rare Diseases GeneRIF Gene Lists
Organism: Homo sapiens
Source: Enrichr
Each entry lists genes associated with a disease.

Postaxial polydactyly mental retardation: IFT140, OFD1, LCA5, BBS9, KIF7, MKS1, DEL9P
Precocious epileptic encephalopathy: APP, ZEB2, NRXN1, APOE, SCN1A, PCDH19
Primary cortisol resistance: KCNJ5, SRD5A1, TNF, NR3C2, INS, NR3C1, PYY, HSD11B1
Primary hyperoxaluria type 1: GRHPR, RET, HSP90AA1, PEX5, HSPA8, HAO1, AGXT, PAX2
Primary hyperoxaluria type 3: GRHPR, PEX5, HOGA1, HAO1, AGXT
Primary malignant melanoma of the conjunctiva: CD274, KIT, CTNNB1, GNAQ, BRAF
Proconvertin deficiency congenital: F7, F11, F10, F13A1, F2, F5
Proteus syndrome: BMP2, PIK3CA, AKT1, PTEN, BMPR1A
Prune belly syndrome: CHRM3, ACTA2, HNF1B, UBR1, TP63
Prurigo nodularis: ATF3, SEMA3A, IL31, ECE1, TNFSF12, TRPV1, NGF, TAC1
Pseudo Pelger-Huet anomaly: NBAS, LBR, DHCR7, TM7SF2, DISP1
Pseudohypoaldosteronism type 1 autosomal recessive: SLC12A3, CA12, SCNN1G, WNK1, SCNN1B, SCNN1A, KLHL3, NR3C2
Pulmonary venoocclusive disease: PDGFRB, BMPR2, EIF2AK4, ERG, APLNR, EGFR, SLC6A4
Pure autonomic failure: LEP, ELP1, DBH, SNCA, PHOX2B
Pyropoikilocytosis hereditary: SPTA1, EPB41, ANK1, SPTAN1, SPTB
Pyruvate carboxylase deficiency: PC, CA5A, EIF2AK4, SQSTM1, PCK2, ATF4, SLC19A3
Pyruvate dehydrogenase phosphatase deficiency: PDP1, VDR, PDHA1, PDHB, PTPN6
Pyruvate kinase deficiency: NTRK1, UGT1A1, PKLR, MTHFR, SLC4A1, GATA1
Rabson-Mendenhall syndrome: INSR, JUND, MYOG, IGFBP3, IGF1, IGF2, DKK1
Rectal cancer childhood: STK11, SMAD4, MSH6, PTEN, PMS2, BMPR1A
Retinopathy pigmentary mental retardation: BBS1, LAMP2, KIF11, ERCC2, VPS13B, PAX6, MSTO1
Rhabditida Infections: TGFB1, IL5, IL10, CCL11, IL37, IL27, IFNG, HMOX1
Rhizomelic chondrodysplasia punctata type 2: CUL4A, DDB1, PEX5, AGPS, GNPAT, PEX7, COL11A1, RBX1
Rhizomelic chondrodysplasia punctata type 3: PEX5, AGPS, GNPAT, PEX7, COL11A1
Roberts syndrome: RAD21, ZNF143, ESCO2, ESCO1, DDX11
Robinow syndrome: SYK, DVL1, WNT5A, DVL3, ROR2, FGD1
Rocky mountain spotted fever: CXCL10, CXCL9, HMOX1, BIRC3, PTGS2
Rubinstein-Taybi syndrome: EID1, CREBBP, CREB1, SHH, SRCAP, EP300, KAT6B, ATM
Ruvalcaba syndrome: STK11, BMP2, SMAD4, PTEN, BMPR1A
SAPHO syndrome: PSTPIP2, PTPN22, NOD2, LPIN2, CDKAL1, VEGFA, TP53, MDM2
Sacrococcygeal Teratoma: BAX, NANOG, MUC16, MESD, POU5F1, SENP1
Sakati syndrome: DCAF17, TIMM8A, TBCE, COL11A1, GZF1, DHCR7
Sakoda complex: AIM2, DTNA, CRTC2, IFI16, PIN1
Salla disease: CTSA, VMA22, MOGS, APOE, GNE, TP53, SLC17A5
Schnitzler syndrome: TGFB1, IL1B, ANGPT2, ANGPT1, NLRP3, STING1, BRAF, ADA2
Scholte syndrome: SMAD3, ATP5PF, NDUFAF5, FBN1, SLC19A3
Scleroatonic muscular dystrophy: LMNA, COL6A1, COL6A3, COL6A2, COL6A5, COL6A6, CSPG4, SMG8
Secretory breast carcinoma: NTRK3, MUC2, IRS1, SCGB2A2, MUC4, ETV6, MUC6, TP63
Segmental vertebral anomalies: HES7, SPAST, VKORC1, NF1, ROR2
Segmentation syndrome 1: ACD, MEOX1, WIF1, POLR1D, FLNB, AGTR1, ROR2
